Organism: Homo sapiens
Source: Enrichr library Rummagene signatures
Set type: gene sets mined from supplementary tables of open-access papers
Resource: https://rummagene.com/

Labelled down (484):
PRDM11, CATSPER2, EML4, SLC22A15, ACTG1, CTIF, PREX1, RHEB, ROS1, FNIP2, NSUN3, MZT2B, PANK2, CPEB4, OR51B6, CNNM4, SYN2, PPP2R5E, DGKH, HNRNPL, ALG3, CALB2, TNRC6A, PI4KA, MBNL1,
FKBP8, POFUT2, SLC16A1, PLEKHA7, UFM1, ADGRV1, ADAMTS16, NCBP1, RBMY1F, MINK1, RFX3, WDR13, MOB2, UBE2L5, NEK2, TASOR2, SSX1, CREBZF, AKR1C3, ST7, IQCN, AKR1C2, MEIS1, H3-3A, RBM14,
SPNS3, ZNF236, MYCBP2, MED27, NLGN3, FRMD4A, SYNCRIP, TM2D2, FBP2, GNA11, COLEC10, ARID4A, TNRC6B, ASTN2, ADAMTSL1, HOOK3, ENOPH1, RAB5A, ZNF503, FETUB, TBR1, PPP2R2B, DIP2A, LAMA2, PDE4D,
OR51M1, RSKR, SLC24A2, HOXB3, CDH4, YJU2, ARHGEF15, DDX5, LEFTY1, EMC9, LIMS1, HACE1, USP8, TMEM63A, TSLIG3A, RNF170, POFUT4, GRM7, FSTL5, SLC29A3, HNRNPDL, TP73, ITSN2, SH2D5, MYLK,
N4BP2, ERLIN2, LHFPL3, PEBP4, UMPS, ZNF608, OR51B4, FOXO1, UBQLN3, PTN, RHCE, GPHN, FILIP1, MATR3, NHS, TMEM72, NODAL, CLK1, GPD1L, SEMA6A, MAST4, EMB, SYK, DBP, AKAP7,
LRRC8A, RPL37AP8, FOXK2, SLC29A2, PAPPA2, LNX1, PBX3, RASGRF2, PDGFC, USP1, BCAT2, LMCD1, LRRC75A, CARMIL1, PLXNA4, PGAM1, COL1A1, SVIL, MTMR9, PUM2, VWA5B2, SRSF1, TMEM140, RHOBTB2, TRIM41,
SLC3A2, TRPC5, FANCD2, TOB1, PYCR2, GABBR2, MAMDC2, EPHX1, RSRC1, LRRC25, BBS9, HMGA2, MAGI3, SCCPDH, CDIPT, C1QTNF7, ATP1A1, RASA2, MYO1E, NUB1, GLB1, XPC, HMG20A, SP3, TEX36,
MLLT3, FAM151B, OSER1, ATXN1, IP6K2, TMEM132D, TRIM6, ASNS, NFATC2, INHBA, OGT, CCDC120, POLE3, GPKOW, OR52H1, E2F6, DNPEP, TMEM254, ESAM, HIRA, RPL14, XPNPEP1, NTN5, ALDH1A3, JUND,
FUT9, DIABLO, LEFTY2, FOXO3, RANBP17, TSC1, DYNLL1, RELL1, RBMY1J, SLC27A1, HTR2A, HSPA1A, SSX4B, ZBTB37, SLC7A14, RAD50, RABL2B, NR3C1, BCAT1, DCP1B, RIMBP2, RBMY1A1, NUP58, SDE2, HOXA11,
ST6GAL2, PAPLN, BOK, CA11, PPM1H, NTN4, HOXC4, MAST2, BRPF3, DIS3L2, HOXA7, JMY, BACH2, RREB1, WDTC1, ZNF202, SSBP4, WT1, GHRL, MEI1, SSX6P, ELF1, ZNF335, GDI1, SGCZ,
PGAM4, EPC1, PMS1, FGF13, SEC14L1, PDPK1, HOXC6, AKR1C1, AP3B2, OR51I2, SLCO4A1, LDHA, CREB5, FEZ1, HOMER3, CFAP47, TAF12, PDS5A, GDF15, KXD1, RARS2, RBM39, TMEM178A, RABL2A, CNTN6,
HLA-DQB2, CALN1, GRIK4, OR52D1, UBASH3B, ITPRIPL2, RPL37A, ZMYM2, PRAF2, CHFR, HRG, AKR1C4, ATL2, RNH1, SKAP2, RPL30, MAGIX, FBN1, PLP2, RBMY1D, MCMDC2, ARHGEF33, RFX4, ABCC5, HLA-DQB1,
PGPEP1, NUP107, BDNF, ISYNA1, GNA12, SSX5, DMXL1, KIF24, SSX8P, TEF, TRIM34, SV2C, CELF4, NF1, DDX3X, SSX9P, PDE4C, ANKRD10, ANKRD17, HIP1R, RUFY1, SSBP1, CPEB1, KMT2E, MSH2,
CCN5, RBM14-RBM4, SSX3, WDR81, ZNF383, YAE1, KCNQ3, ADCY10, METTL15, XIRP2, ZNFX1, ANKRD11, AK4, CPEB2, MET, WEE2, SLC25A13, PSMA3, APLF, KANK1, METTL15P1, ADAM9, ARIH2, SSX2B, HOXD9,
GGACT, TBC1D2, RBMY1E, RHD, SCARB2, PRRC2B, TJP1, DPYD, MMP25, OR51B2, SRRM2, DNM2, PEAK1, CYREN, EEIG1, GCNT3, STK4, NECTIN4, CDC42EP3, RMP64, TAFA2, DCN, GNA14, ERC2, MYO5A,
NT5C3A, PGLS, ELL, PLCE1, MRPL19, TJP2, RASSF4, EFHC2, SEC13, RCBTB2, COXFA4L2, RBMY1C, PDPK2P, MAPK1IP1L, GFOD1, WDR45, PDE4DIP, SPHK1, H3-5, PCDH7, DHX9, SYT2, ABCB5, AKAP11, KCNQ1,
SARM1, PXT1, PPP1R3F, OR51Q1, AMN1, LIN37, TUBA1B, ACBD6, MAL, PHC1, MZT2A, SCP2D1, MIPOL1, SPECC1, ESRRG, PYM1, UACA, NGRN, ADGRG2, SSX2, CLMN, RBMY1B, PGC, ASXL1, KCNK15,
ECE2, OR1B1, HS3ST4, TTC23L, FTCD, QKI, RPA1, HNRNPH1, ZNF282, NAV2, HIF1A, EGFLAM, SSX7, UBE2L3, PDE6B, SMARCAL1, ASAP1, PDLIM5, TRA2A, PPAN-P2RY11, SPON2, SYT12, COL14A1, LIN7C, ECH1,
UNC5B, PCNA, SHMT2, MRGPRE, OR51I1, SRSF7, RAB3GAP2, CCT7, MKNK1, S1PR5, RHOH, VMA21, AK4P3, MIGA1, PPAN, BBX, WDFY2, HDAC2, APLP2, AGAP1, DTD1, SSX4, RNF135, SLC5A11, LSM4,
UNC13B, ZFP91, CERKL, UBQLNL, CD59, PLEK, HBE1, GRM8, SOX17

Gene set: PMC5395742-13045 2017 449 MOESM1 ESM.xls-HCCLM3 VS MHCC97L down-Unnamed 20
Study: PMC5395742
